# Macrophages, Brain

Organism: Mus musculus
Source: singleCellBase
Tissue: Brain

Markers, PMID 32795415 (1):
Mrc1

Markers, PMID 32336197 (2):
Ifit3 Isg15

Markers, PMID 32209470 (4):
- Apoe (apolipoprotein E)
- Axl (AXL receptor tyrosine kinase)
- Itgax (integrin alpha X)
- Nfkbia (nuclear factor of kappa light polypeptide gene enhancer in B cells inhibitor, alpha)

Markers, PMID 32209470 (6):
- Apoe (apolipoprotein E)
- C1pc
- C3 (complement component 3)
- Ccl2 (C-C motif chemokine ligand 2)
- Cd9 (CD9 antigen)
- Cxcl13 (C-X-C motif chemokine ligand 13)

Markers, PMID 32336197 (1):
- Il1b (interleukin 1 beta)

Markers, PMID 31551601 (1):
Pf4

Markers, PMID 31768071 (2):
- F13a1 (coagulation factor XIII, A1 subunit)
- Mrc1 (mannose receptor, C type 1)

Markers, PMID 32336197 (4):
- Il10ra (interleukin 10 receptor, alpha)
- Il4ra (interleukin 4 receptor, alpha)
- Stat3 (signal transducer and activator of transcription 3)
- Stat6 (signal transducer and activator of transcription 6)

Markers, PMID 31902528 (3):
F10, Gda, Itgal

Markers, PMID 32284604 (4):
- F4
- Fcgr1 (Fc receptor, IgG, high affinity I)
- Ptprc (protein tyrosine phosphatase receptor type C)
- Zfp120 (zinc finger protein 120)

Markers, PMID 32295886 (1):
Cd68

Markers, PMID 30283141 (4):
Cd163 Cx3cr1 P2ry12 Tmem119

Markers, PMID 30269986 (2):
- Mrc1 (mannose receptor, C type 1)
- Cd163 (CD163 antigen)

Markers, PMID 32109414 (1):
Cd163

Markers, PMID 32999036 (8):
Ms4a7, Smox, Isg20, Slamf7, Ms4a6d, Apoe, Cybb, Tgfbi

Markers, PMID 32999463 (1):
Lyz2

Markers, PMID 32336197 (2):
C1qa Trem2

Subtypes: Perivascular macrophages; Activated macrophages; Inflammatory macrophages; M2-like macrophages; Non-parenchymal macrophages; Perivascular macrophage; TREM2-hi macrophage
Papers: Ubiquitin Ligase COP1 Suppresses Neuroinflammation by Degrading c/EBPbeta in Microglia | Regulatory T Cells License Macrophage Pro-Resolving Functions During Atherosclerosis Regression | Chronic Peripheral Inflammation Causes a Region-Specific Myeloid Response in the Central Nervous System | Single-cell transcriptomic profiling of the aging Mouse brain | Stalled developmental programs at the root of pediatric brain tumors
